negative regulation of prostaglandin secretion
Rattus norvegicus, Gene Ontology annotations

Any process that stops, prevents, or reduces the frequency, rate or extent of the regulated release of a prostaglandin from a cell.

Identifier: GO:0032307
Synonyms: down regulation of prostaglandin secretion; down-regulation of prostaglandin secretion; downregulation of prostaglandin secretion
Parent terms: is a negative regulation of icosanoid secretion; is a regulation of prostaglandin secretion; is a negative regulation of secretion by cell
Regulates: negatively regulates prostaglandin secretion
Aspect: biological process
Evidence codes: IDA direct assay; IMP mutant phenotype; ISO sequence orthology

Genes annotated directly (2):
- Atp5pf (ATP synthase peripheral stalk subunit F6): involved in, IDA PMID:11581303; IMP PMID:19474762
- Acsl4 (acyl-CoA synthetase long-chain family member 4): involved in, ISO
